Relations of Homo sapiens PSMD3 in curated interaction databases, through Pathway Commons

PSMD3 interacts with AARSD1 (IntAct) [PMID 25036637]; ABRAXAS2 (IntAct) [PMID 19214193]; ACOX3 (BioGRID) [PMID 35831314]; ACTB (BioGRID) [PMID 35831314]; ACTR3B (IntAct) [PMID 17353931]; ADRM1 (IntAct/BioGRID) [PMID 22863883, 24811749, 26186194, 26344197, 27114451, 28514442 and 2 more]; AGO2 (IntAct) [PMID 17932509]; AGR2 (BioGRID) [PMID 30575818]; AHR (BioGRID) [PMID 17392787]; AHSA1 (BioGRID) [PMID 26693507]; AKIRIN2 (BioGRID) [PMID 34711951]; AMBRA1 (BioGRID) [PMID 25499913]; AMFR (IntAct/BioGRID) [PMID 22119785]; ANKZF1 (BioGRID) [PMID 35271311]; AR (BioGRID) [PMID 32814769]; ARAF (BioGRID) [PMID 29777862]; ARCN1 (BioGRID) [PMID 35831314]; ARFGEF2 (BioGRID) [PMID 35271311]; ARHGAP24 (BioGRID) [PMID 36168627]; ARHGEF12 (BioGRID) [PMID 35271311]; ASAH1 (BioGRID) [PMID 35831314]; ATG13 (BioGRID) [PMID 35271311]; ATP1A1 (BioGRID) [PMID 35681168]; ATP6V0D1 (BioGRID) [PMID 26344197]; ATXN3 (BioGRID) [PMID 30455355].
PSMD3 interacts with AURKB (BioGRID) [PMID 31586073]; BABAM1 (IntAct) [PMID 19214193]; BAG1 (BioGRID) [PMID 33961781]; BAG3 (BioGRID) [PMID 23824909]; BAP1 (IntAct/BioGRID) [PMID 27705803, 35446349]; BCAS2 (BioGRID) [PMID 26344197]; BCL7B (BioGRID) [PMID 33961781]; BIRC3 (BioGRID) [PMID 30948266]; BLM (BioGRID) [PMID 15829507]; BMAL1 (BioGRID) [PMID 29871923]; BRCA1 (BioGRID) [PMID 26831064]; BRCA2 (BioGRID) [PMID 17563742]; BRD4 (BioGRID) [PMID 31239290, 32416067]; BRF2 (IntAct) [PMID 17353931]; BZW1 (BioGRID) [PMID 35831314]; C9orf78 (BioGRID) [PMID 35241646]; CAD (BioGRID) [PMID 35831314]; CARM1 (BioGRID) [PMID 35831314]; CCAR2 (BioGRID) [PMID 26344197]; CCDC6 (BioGRID) [PMID 35831314]; CCDC74A (BioGRID) [PMID 33961781]; CCDC74B (IntAct/BioGRID) [PMID 26186194, 28514442, 33961781]; CCDC8 (BioGRID) [PMID 24711643]; CCDC92 (IntAct/BioGRID) [PMID 26186194, 28514442, 33961781]; CCND2 (BioGRID) [PMID 27371349].
PSMD3 interacts with CCNF (BioGRID) [PMID 33729478, 36114006]; CD74 (IntAct/BioGRID) [PMID 30833792]; CDC34 (BioGRID) [PMID 29564676]; CDC42 (BioGRID) [PMID 31478661]; CDC5L (IntAct/BioGRID) [PMID 20467437]; CDK2 (BioGRID) [PMID 21319273]; CEP44 (IntAct/BioGRID) [PMID 25416956]; CEP63 (IntAct) [PMID 35709258]; CFTR (IntAct/BioGRID) [PMID 26618866, 36012204]; CHMP4C (BioGRID) [PMID 31586073]; COPS2 (IntAct) [PMID 19214193]; COPS3 (IntAct) [PMID 19214193]; COPS4 (IntAct) [PMID 19214193]; COPS5 (IntAct) [PMID 19214193]; COPS6 (IntAct) [PMID 19214193]; COPS7A (IntAct) [PMID 19214193]; COPS8 (IntAct) [PMID 19214193]; CRY1 (BioGRID) [PMID 25756610]; CRY2 (BioGRID) [PMID 25756610]; CSDE1 (BioGRID) [PMID 35831314]; CSE1L (BioGRID) [PMID 35831314]; CUL3 (IntAct/BioGRID) [PMID 26949739, 35563538]; CUL7 (BioGRID) [PMID 31343991]; CYLD (BioGRID) [PMID 27591049]; DDB1 (IntAct/BioGRID) [PMID 19214193, 35831314].
PSMD3 interacts with DDI1 (BioGRID) [PMID 27114451]; DDI2 (BioGRID) [PMID 27114451]; DDRGK1 (BioGRID) [PMID 32807901]; DEPDC1B (BioGRID) [PMID 32203420]; DERL1 (BioGRID) [PMID 28137758]; DIAPH1 (BioGRID) [PMID 35831314]; DLD (IntAct/BioGRID) [PMID 29128334]; DOCK3 (IntAct/BioGRID) [PMID 32203420]; DUSP15 (IntAct/BioGRID) [PMID 28330616]; DUSP4 (IntAct/BioGRID) [PMID 31980649]; DYNC1H1 (BioGRID) [PMID 35831314]; DYNC1I2 (BioGRID) [PMID 35831314]; ECHS1 (BioGRID) [PMID 28878358]; ECPAS (IntAct/BioGRID) [PMID 22863883, 24811749, 26344197, 35271311]; EFTUD2 (BioGRID) [PMID 28515276]; EGLN3 (BioGRID) [PMID 26972000]; EIF4G1 (BioGRID) [PMID 35831314]; EMC8 (BioGRID) [PMID 35271311]; EMC9 (BioGRID) [PMID 35271311]; EP300 (BioGRID) [PMID 33742100]; ERBB2 (BioGRID) [PMID 31013812]; ERCC6 (BioGRID) [PMID 26030138]; ESR2 (BioGRID) [PMID 29509190]; EZH2 (BioGRID) [PMID 36517590]; FASN (BioGRID) [PMID 35831314].
PSMD3 interacts with FBXO25 (BioGRID) [PMID 20473970]; FBXO6 (BioGRID) [PMID 22268729]; FBXO7 (BioGRID) [PMID 27503909]; FBXW7 (BioGRID) [PMID 29346117]; FBXW8 (BioGRID) [PMID 31343991]; FGF11 (BioGRID) [PMID 28027390]; FHL2 (BioGRID) [PMID 35831314]; FKBP8 (BioGRID) [PMID 17573772]; FKBPL (IntAct) [PMID 25036637]; FLNA (BioGRID) [PMID 35831314]; FLNB (BioGRID) [PMID 22863883]; FLNC (BioGRID) [PMID 22863883]; FMR1 (IntAct/BioGRID) [PMID 26949739]; FTSJ1 (IntAct) [PMID 17353931]; FZR1 (BioGRID) [PMID 33306668]; GAPDH (BioGRID) [PMID 26344197]; GAPVD1 (BioGRID) [PMID 35831314]; GEMIN5 (BioGRID) [PMID 35831314]; GFPT1 (BioGRID) [PMID 26344197]; GH1 (IntAct) [PMID 17353931]; GNAI1 (BioGRID) [PMID 26344197]; GNAI3 (BioGRID) [PMID 26344197]; GNB1 (BioGRID) [PMID 35831314]; GNS (BioGRID) [PMID 35831314]; GOLGA4 (BioGRID) [PMID 35831314].
PSMD3 interacts with GRB7 (BioGRID) [PMID 32360748]; GSPT1 (BioGRID) [PMID 35831314]; HDAC5 (BioGRID) [PMID 21081666]; HEATR1 (BioGRID) [PMID 26344197]; HECTD1 (BioGRID) [PMID 33711283]; HEXIM1 (BioGRID) [PMID 29845934]; HLA-B (IntAct) [PMID 17353931]; HNRNPF (BioGRID) [PMID 35831314]; HSD17B10 (IntAct/BioGRID) [PMID 29128334]; HSPA5 (BioGRID) [PMID 35831314]; HSPA8 (BioGRID) [PMID 35831314]; HSPH1 (BioGRID) [PMID 35831314]; HTT (IntAct) [PMID 32814053]; HUWE1 (IntAct/BioGRID) [PMID 19214193, 25147182]; IFI16 (BioGRID) [PMID 31665637]; IGF1R (BioGRID) [PMID 36736316]; IKBKE (IntAct) [PMID 17353931]; IMPDH2 (BioGRID) [PMID 35831314]; INSR (BioGRID) [PMID 36736316]; IPO5 (BioGRID) [PMID 35831314]; IQGAP1 (BioGRID) [PMID 35831314]; ISG15 (BioGRID) [PMID 33024031]; ITGA4 (BioGRID) [PMID 22623428]; JUN (IntAct) [PMID 25609649]; KATNIP (IntAct) [PMID 26714646].
PSMD3 interacts with KBTBD4 (BioGRID) [PMID 33417871]; KCMF1 (BioGRID) [PMID 22863883]; KIF5B (BioGRID) [PMID 35831314]; KLC1 (BioGRID) [PMID 35831314]; KLF8 (IntAct/BioGRID) [PMID 35140242]; L3MBTL1 (IntAct/BioGRID) [PMID 27705803]; LARP7 (BioGRID) [PMID 29845934]; LBR (BioGRID) [PMID 28031328]; LOXL2 (BioGRID) [PMID 31409639]; LRPPRC (BioGRID) [PMID 35831314]; LRRK2 (IntAct) [PMID 31046837]; MAF (BioGRID) [PMID 32842143]; MAGEA3 (BioGRID) [PMID 31267705]; MAP1B (BioGRID) [PMID 35777956]; MAP4 (BioGRID) [PMID 35831314]; MAPK6 (IntAct/BioGRID) [PMID 26972000]; MAPT (IntAct) [PMID 26269332, 32812023, 35063084]; MARCHF5 (BioGRID) [PMID 34964862]; MAX (BIND) [PMID 12808131]; MCFD2 (BioGRID) [PMID 26344197]; MCM2 (BioGRID) [PMID 25963833]; MECOM (BioGRID) [PMID 30462309]; MEPCE (BioGRID) [PMID 29845934]; METTL14 (BioGRID) [PMID 36597993]; MID1 (BioGRID) [PMID 26748699].
PSMD3 interacts with MID2 (BioGRID) [PMID 26748699]; MIER1 (BioGRID) [PMID 35831314]; MLF1 (IntAct) [PMID 25036637]; MLF2 (IntAct) [PMID 25036637]; MOB3C (BioGRID) [PMID 37536630]; MOV10 (BioGRID) [PMID 22658674]; MRPS23 (BioGRID) [PMID 35831314]; MTCH1 (BioGRID) [PMID 26344197]; MYC (BIND/IntAct/BioGRID) [PMID 12808131, 17314511, 29467282, 35013218, 36424410]; MYCN (BioGRID) [PMID 35013218]; MYH9 (BioGRID) [PMID 35831314]; MYLK2 (IntAct/BioGRID) [PMID 31980649]; NAA15 (BioGRID) [PMID 26344197]; NAA16 (BioGRID) [PMID 26344197]; NCAPD2 (BioGRID) [PMID 35831314]; NCAPH (BioGRID) [PMID 35271311]; NEK4 (IntAct/BioGRID) [PMID 25798074]; NFKBIA (IntAct/BioGRID) [PMID 32296183]; NGEF (BioGRID) [PMID 32203420]; NOS2 (BioGRID) [PMID 23438482]; NR2C2 (BioGRID) [PMID 30463901]; NRBP1 (BioGRID) [PMID 33961781]; NTRK1 (BioGRID) [PMID 25921289]; NXF1 (BioGRID) [PMID 22658674]; OBSL1 (BioGRID) [PMID 31343991].
PSMD3 interacts with P2RY6 (IntAct/BioGRID) [PMID 30833792]; PAAF1 (IntAct/BioGRID) [PMID 17353931, 19214193, 33961781, 35271311, 35831314]; PABPC1 (BioGRID) [PMID 35831314]; PBK (BioGRID) [PMID 35831314]; PDZD8 (BioGRID) [PMID 35271311]; PEX3 (BioGRID) [PMID 34079125]; PINK1 (BioGRID) [PMID 31300519]; PLCG2 (IntAct/BioGRID) [PMID 25814554]; PLEC (IntAct) [PMID 30021884]; PLEKHA4 (BioGRID) [PMID 31091453]; POLR3A (BioGRID) [PMID 35271311]; POU5F1 (BioGRID) [PMID 26687479]; PPIL4 (BioGRID) [PMID 26344197]; PPP2CA (BioGRID) [PMID 22939629]; PPP2R1A (BioGRID) [PMID 35831314]; PPP2R2A (BioGRID) [PMID 35831314]; PPP6C (BioGRID) [PMID 27684187]; PRC1 (BioGRID) [PMID 31586073]; PRDM16 (BioGRID) [PMID 30462309]; PRKN (BioGRID) [PMID 23503661, 32929329, 35256949, 35509820]; PRMT1 (BioGRID) [PMID 34728620]; PRMT5 (BioGRID) [PMID 35831314]; PRPF3 (IntAct/BioGRID) [PMID 25910212]; PRPF4 (BioGRID) [PMID 35831314]; PSMA1 (IntAct/BioGRID) [PMID 22939629, 26344197, 29636472, 30479383, 35271311, 35831314].
PSMD3 interacts with PSMA2 (IntAct/BioGRID) [PMID 19193609, 22939629, 26344197, 29636472, 30479383, 33961781 and 2 more]; PSMA3 (IntAct/BioGRID) [PMID 22939629, 26344197, 29636472, 30479383, 35271311, 35831314]; PSMA4 (IntAct/BioGRID) [PMID 22939629, 26344197, 29636472, 30479383, 35271311, 35831314]; PSMA5 (IntAct/BioGRID) [PMID 22939629, 26344197, 29636472, 30479383, 35271311, 35831314]; PSMA6 (IntAct/BioGRID) [PMID 22939629, 26344197, 29636472, 30479383, 32296183, 35271311 and 1 more]; PSMA7 (IntAct/BioGRID) [PMID 19214193, 22939629, 29636472, 30479383, 35271311, 35831314]; PSMA8 (BioGRID) [PMID 22939629]; PSMB1 (IntAct/BioGRID) [PMID 22939629, 29636472, 30479383, 35271311, 35831314]; PSMB2 (IntAct/BioGRID) [PMID 22939629, 29636472, 30479383, 35271311, 35831314]; PSMB3 (IntAct/BioGRID) [PMID 22939629, 26344197, 28514442, 29636472, 30479383, 33961781 and 2 more]; PSMB4 (IntAct/BioGRID) [PMID 22939629, 26344197, 29636472, 30479383, 33961781, 35271311 and 1 more]; PSMB5 (IntAct/BioGRID) [PMID 22939629, 26344197, 29636472, 30479383, 35271311, 35831314]; PSMB6 (IntAct/BioGRID) [PMID 22939629, 26344197, 29636472, 30479383, 35271311, 35831314]; PSMB7 (IntAct/BioGRID) [PMID 22939629, 28514442, 29636472, 30479383, 35271311, 35831314]; PSMB8 (BioGRID) [PMID 26344197, 35831314]; PSMB9 (IntAct/BioGRID) [PMID 26186194, 28514442, 33961781]; PSMC1 (IntAct/BioGRID) [PMID 19214193, 22863883, 22939629, 24811749, 26344197, 26496610 and 5 more]; PSMC2 (IntAct/BioGRID) [PMID 19214193, 22863883, 22939629, 24811749, 26344197, 29636472 and 3 more]; PSMC3 (IntAct/BioGRID) [PMID 19214193, 22863883, 22939629, 24811749, 26344197, 29636472 and 4 more]; PSMC4 (IntAct/BioGRID) [PMID 19214193, 22863883, 22939629, 24811749, 26344197, 28292943 and 5 more]; PSMC5 (IntAct/BioGRID) [PMID 19214193, 19490896, 22863883, 22939629, 24811749, 26344197 and 7 more]; PSMC6 (IntAct/BioGRID) [PMID 22863883, 22939629, 24811749, 26344197, 29636472, 30479383 and 3 more]; PSMD1 (IntAct/BioGRID) [PMID 19214193, 22863883, 22939629, 26344197, 27342858, 28292943 and 5 more]; PSMD10 (IntAct/BioGRID) [PMID 17353931, 19214193, 22939629, 26344197, 33961781, 35271311 and 1 more]; PSMD11 (IntAct/BioGRID) [PMID 19214193, 22863883, 22939629, 24811749, 26344197, 27342858 and 5 more].
PSMD3 interacts with PSMD12 (IntAct/BioGRID) [PMID 18775730, 19214193, 22863883, 22939629, 24811749, 26344197 and 7 more]; PSMD13 (IntAct/BioGRID) [PMID 17353931, 22863883, 22939629, 24811749, 26344197, 27342858 and 5 more]; PSMD14 (IntAct/BioGRID) [PMID 17323924, 18775730, 19214193, 19615732, 22863883, 22939629 and 12 more]; PSMD2 (IntAct/BioGRID) [PMID 19214193, 22939629, 25036637, 26344197, 27342858, 28292943 and 5 more]; PSMD4 (IntAct/BioGRID) [PMID 16990800, 22863883, 22939629, 24811749, 26344197, 27114451 and 6 more]; PSMD5 (IntAct/BioGRID) [PMID 19214193, 19490896, 26344197, 28514442, 33961781, 35831314]; PSMD6 (IntAct/BioGRID) [PMID 17353931, 18775730, 19214193, 22863883, 22939629, 24811749 and 8 more]; PSMD7 (IntAct/BioGRID) [PMID 18775730, 19214193, 19615732, 22863883, 22939629, 24811749 and 10 more]; PSMD8 (IntAct/BioGRID) [PMID 18775730, 22863883, 22939629, 24811749, 26344197, 27342858 and 5 more]; PSMD9 (BioGRID) [PMID 26344197, 33961781, 35271311, 35831314]; PSME1 (BioGRID) [PMID 35271311, 35831314]; PSME2 (BioGRID) [PMID 35831314]; PSME3 (IntAct/BioGRID) [PMID 24811749, 35271311]; PSME3IP1 (BioGRID) [PMID 35271311]; PSME4 (BioGRID) [PMID 26344197, 35271311]; PSMF1 (BioGRID) [PMID 35271311]; PSMG1 (BioGRID) [PMID 35271311]; PTCH1 (BioGRID) [PMID 26885983]; PTEN (BioGRID) [PMID 31685992]; PTGES3L-AARSD1 (IntAct) [PMID 25036637]; PTP4A1 (IntAct/BioGRID) [PMID 28330616]; PTP4A3 (IntAct/BioGRID) [PMID 17353931]; PTPN2 (BioGRID) [PMID 28675297]; PTPN6 (IntAct/BioGRID) [PMID 28330616]; RAB5IF (IntAct/BioGRID) [PMID 17353931].
PSMD3 interacts with RAB6A (IntAct) [PMID 26496610]; RABL6 (BioGRID) [PMID 35831314]; RAD23A (BioGRID) [PMID 19013454]; RAD23B (BioGRID) [PMID 27114451, 35271311]; RAF1 (IntAct) [PMID 37045861]; RB1CC1 (BioGRID) [PMID 34226595]; RBBP4 (BioGRID) [PMID 35831314]; RBBP7 (BioGRID) [PMID 35831314]; RBM39 (BioGRID) [PMID 28302793]; RBX1 (BioGRID) [PMID 35831314]; RECQL4 (BioGRID) [PMID 29229926]; REX1BD (BioGRID) [PMID 33961781]; RIN3 (IntAct/BioGRID) [PMID 32552912]; RIOK1 (BioGRID) [PMID 21081503]; RITA1 (BioGRID) [PMID 35701858]; RNF11 (BioGRID) [PMID 23751493]; RNF181 (BioGRID) [PMID 29511261]; RNF20 (IntAct/BioGRID) [PMID 19214193, 35831314]; RNF4 (BioGRID) [PMID 29180619]; RO60 (BioGRID) [PMID 35831314]; RPN1 (IntAct) [PMID 24811749]; RPN2 (IntAct) [PMID 24811749]; RPS13 (BioGRID) [PMID 22863883]; RPS15A (BioGRID) [PMID 22863883]; RPS21 (BioGRID) [PMID 22863883].
PSMD3 interacts with RPS27A (BioGRID) [PMID 35271311]; RPS28 (BioGRID) [PMID 22863883]; RPS6KB2 (BioGRID) [PMID 25324306]; RPS8 (BioGRID) [PMID 22863883]; RUFY1 (BioGRID) [PMID 36282215]; RUVBL1 (BioGRID) [PMID 35831314]; RUVBL2 (BioGRID) [PMID 35831314]; RYBP (IntAct) [PMID 34316702]; SART1 (BioGRID) [PMID 35831314]; SEM1 (IntAct/BioGRID) [PMID 15610744, 16239144, 17563742, 18775730, 24515614, 24811749 and 4 more]; SF3A2 (BioGRID) [PMID 26344197]; SLC16A11 (IntAct) [PMID 28666119]; SMC2 (BioGRID) [PMID 35831314]; SNAI2 (BioGRID) [PMID 23851495]; SNCA (BioGRID) [PMID 36634849]; SNF8 (BioGRID) [PMID 26344197]; SNRNP200 (IntAct) [PMID 24811749]; SNRPB (BioGRID) [PMID 35831314]; SNRPD2 (BioGRID) [PMID 35831314]; SNW1 (IntAct/BioGRID) [PMID 20467437]; SOX2 (BioGRID) [PMID 34732716]; SPAG9 (BioGRID) [PMID 35831314]; SPOP (BioGRID) [PMID 32905556]; SPR (BioGRID) [PMID 26344197]; SPRTN (BioGRID) [PMID 23254330, 33567341].
PSMD3 interacts with SQSTM1 (BioGRID) [PMID 22863883]; SRSF3 (BioGRID) [PMID 35831314]; ST13 (BioGRID) [PMID 35831314]; STAU1 (BioGRID) [PMID 23125841, 30948266]; STIP1 (BioGRID) [PMID 33239621]; STOML2 (BioGRID) [PMID 26344197]; STRAP (BioGRID) [PMID 35831314]; STRN (BioGRID) [PMID 35831314]; SUGT1 (BioGRID) [PMID 22939629]; TAF1 (BIND) [PMID 12808131]; TAGLN (IntAct) [PMID 32774160]; TBX5 (BioGRID) [PMID 35182466]; TES (BioGRID) [PMID 28378594]; TEX101 (IntAct/BioGRID) [PMID 30097533]; TGM2 (BioGRID) [PMID 35831314]; TIPARP (BioGRID) [PMID 35439318]; TMEM14B (BioGRID) [PMID 21516116]; TMEM31 (BioGRID) [PMID 33961781]; TMOD3 (BioGRID) [PMID 26344197]; TOMM70 (IntAct) [PMID 36217030]; TPM3 (BioGRID) [PMID 35831314]; TRAF6 (IntAct/DIP/BioGRID) [PMID 14743216]; TRIM14 (BioGRID) [PMID 29053956]; TRIM28 (BioGRID) [PMID 29955894]; TRIM67 (BioGRID) [PMID 36215168].
PSMD3 interacts with TSN (BioGRID) [PMID 35831314]; TSPYL2 (BioGRID) [PMID 21829568]; TXNL1 (BioGRID) [PMID 22863883]; U2AF2 (BioGRID) [PMID 35831314]; UBB (IntAct) [PMID 30479383]; UBC (BioGRID) [PMID 28190767, 33141564]; UBE2A (BioGRID) [PMID 28031328]; UBE2M (BioGRID) [PMID 28581483]; UBE3A (BioGRID) [PMID 16051665, 22645313, 29426014, 30257870]; UBE3C (BioGRID) [PMID 35271311]; UBLCP1 (IntAct/BioGRID) [PMID 27880917, 28539385]; UBQLN1 (BioGRID) [PMID 15147878, 27114451]; UBQLN2 (IntAct/BioGRID) [PMID 24811749, 27114451, 35271311]; UBQLN4 (BioGRID) [PMID 29666234]; UCHL5 (IntAct/BioGRID) [PMID 18922472, 19490896, 19615732, 22863883, 26186194, 28514442 and 3 more]; UFL1 (BioGRID) [PMID 32807901]; USP14 (IntAct/BioGRID) [PMID 19615732, 29581427, 30425250, 31740976, 31901637, 35271311]; USP15 (BioGRID) [PMID 28276505]; USP9Y (IntAct) [PMID 19214193]; VCAM1 (IntAct/BioGRID) [PMID 19738201, 22623428]; VCP (BioGRID) [PMID 35271311, 35831314]; VIRMA (BioGRID) [PMID 29507755]; VPS33B (BioGRID) [PMID 29778605]; VTA1 (BioGRID) [PMID 35831314]; WDR5 (BioGRID) [PMID 35831314].
PSMD3 interacts with WIPI2 (BioGRID) [PMID 30340022]; WRAP73 (IntAct/BioGRID) [PMID 17353931]; XRCC6 (BioGRID) [PMID 35271311]; ZBTB43 (IntAct/BioGRID) [PMID 25416956, 31515488, 32296183]; ZC3H18 (IntAct) [PMID 29298432]; ZFAND2A (BioGRID) [PMID 33961781]; ZFAND2B (BioGRID) [PMID 33961781]; ZNF598 (BioGRID) [PMID 28685749]; ZNF746 (BioGRID) [PMID 25315684]; ZRANB1 (BioGRID) [PMID 35944360].
PSMD3 is in a complex with ADRM1 (IntAct) [PMID 14681455, 19489727, 29636472]; PSMA1 (IntAct/CORUM) [PMID 11676531, 14681455, 19489727, 29636472]; PSMA2 (IntAct/CORUM) [PMID 11676531, 14681455, 19489727, 29636472]; PSMA3 (IntAct/CORUM) [PMID 11676531, 14681455, 19489727, 29636472]; PSMA4 (IntAct/CORUM) [PMID 11676531, 14681455, 19489727, 29636472]; PSMA5 (IntAct/CORUM) [PMID 11676531, 14681455, 19489727, 29636472]; PSMA6 (IntAct/CORUM) [PMID 11676531, 14681455, 19489727, 29636472]; PSMA7 (IntAct/CORUM) [PMID 11676531, 14681455, 19489727, 29636472]; PSMB1 (IntAct/CORUM) [PMID 11676531, 14681455, 19489727, 29636472]; PSMB2 (IntAct/CORUM) [PMID 11676531, 14681455, 19489727, 29636472]; PSMB3 (IntAct/CORUM) [PMID 11676531, 14681455, 19489727, 29636472]; PSMB4 (IntAct/CORUM) [PMID 11676531, 14681455, 19489727, 29636472]; PSMB5 (IntAct/CORUM) [PMID 11676531, 14681455, 19489727, 29636472]; PSMB6 (IntAct/CORUM) [PMID 11676531, 14681455, 19489727, 29636472]; PSMB7 (IntAct/CORUM) [PMID 11676531, 14681455, 19489727, 29636472]; PSMC1 (IntAct/CORUM) [PMID 9148964, 11676531, 14681455, 19489727, 29636472]; PSMC2 (IntAct/CORUM) [PMID 9148964, 11676531, 14681455, 19489727, 29636472]; PSMC3 (IntAct/CORUM) [PMID 9148964, 11676531, 14681455, 19489727, 29636472]; PSMC4 (IntAct/CORUM) [PMID 9148964, 11676531, 14681455, 19489727, 29636472]; PSMC5 (IntAct/CORUM) [PMID 9148964, 11676531, 14681455, 19489727, 29636472]; PSMC6 (IntAct/CORUM) [PMID 9148964, 11676531, 14681455, 19489727, 29636472]; PSMD1 (IntAct/CORUM) [PMID 9148964, 11676531, 14681455, 19489727, 29636472]; PSMD10 (CORUM) [PMID 9148964, 11676531]; PSMD11 (IntAct/CORUM) [PMID 9148964, 11676531, 14681455, 19489727, 29636472]; PSMD12 (IntAct/CORUM) [PMID 9148964, 11676531, 14681455, 19489727, 29636472].
PSMD3 is in a complex with PSMD13 (IntAct/CORUM) [PMID 9148964, 11676531, 14681455, 19489727, 29636472]; PSMD14 (IntAct/CORUM) [PMID 9148964, 11676531, 14681455, 19489727, 29636472]; PSMD2 (IntAct/CORUM) [PMID 9148964, 11676531, 14681455, 19489727, 29636472]; PSMD4 (IntAct/CORUM) [PMID 9148964, 11676531, 14681455, 19489727, 29636472]; PSMD5 (CORUM) [PMID 9148964, 11676531]; PSMD6 (IntAct/CORUM) [PMID 9148964, 11676531, 14681455, 19489727, 29636472]; PSMD7 (IntAct/CORUM) [PMID 9148964, 11676531, 14681455, 19489727, 29636472]; PSMD8 (IntAct/CORUM) [PMID 9148964, 11676531, 14681455, 19489727, 29636472]; PSMD9 (CORUM) [PMID 9148964, 11676531]; PSME1 (CORUM) [PMID 11676531]; PSME2 (CORUM) [PMID 11676531]; SEM1 (IntAct) [PMID 14681455, 19489727, 29636472].